Organism: Xenopus laevis
Source: Gene Ontology annotations
Aspect: biological process
Evidence codes: IEA electronic annotation

Genes annotated directly: acts upstream of or within, IEA (4):
- pde6d.L (phosphodiesterase 6D L homeolog)
- pde6d.S (phosphodiesterase 6D S homeolog)
- ush1g.L (Usher syndrome 1G (autosomal recessive) L homeolog)
- ush1g.S (Usher syndrome 1G (autosomal recessive) S homeolog)

Further genes annotated to more specific terms (35):
- grk1.L (G protein-coupled receptor kinase 1 L homeolog)
- grk1.S (G protein-coupled receptor kinase 1 S homeolog)
- opn1lw.L (opsin 1 (cone pigments), long-wave-sensitive L homeolog)
- opn1sw.L (opsin 1 (cone pigments), short-wave-sensitive L homeolog)
- opn1sw2.S (opsin 1, short wave sensitive gene 2 S homeolog)
- opn4b.L (melanopsin B L homeolog)
- opn5.L (opsin 5 L homeolog)
- opn5.S (opsin 5 S homeolog)
- opn7b.L (opsin 7, beta L homeolog)
- opn7b.S (opsin 7, beta S homeolog)
- opn8.L (opsin 8 L homeolog)
- opn8.S (opsin 8 S homeolog)
- opnpl.L (pinopsin-like [provisional] L homeolog)
- opnpt.L (parietopsin L homeolog)
- pde6g.S (phosphodiesterase 6G S homeolog)
- pde6h.L (phosphodiesterase 6H L homeolog)
- pde6h.S (phosphodiesterase 6H S homeolog)
- prph2.L (peripherin 2 (retinal degeneration, slow) L homeolog)
- prph2.S (peripherin 2 (retinal degeneration, slow) S homeolog)
- prph2l.L (peripherin 2 like L homeolog)
- prph2l.S (peripherin 2 like S homeolog)
- rgr.L (retinal G protein coupled receptor L homeolog)
- rgr.S (retinal G protein coupled receptor S homeolog)
- rho.2.L (rhodopsin, gene 2 L homeolog)
- rho.L (rhodopsin L homeolog)
- rho.S (rhodopsin S homeolog)
- rom1.L (retinal outer segment membrane protein 1 L homeolog)
- rom1.S (retinal outer segment membrane protein 1 S homeolog)
- tmtopn2.L (multiple tissue opsin 2 L homeolog)
- tmtopn2.S (multiple tissue opsin 2 S homeolog)
- tmtopnb.L (multiple tissue opsin B L homeolog)
- tmtopnb.S (multiple tissue opsin B S homeolog)
- tmtops.L (multiple tissue opsin L homeolog)
- zic2.L (Zic family member 2 L homeolog)
- zic2.S (Zic family member 2 S homeolog)

GO term: sensory perception of light stimulus
The series of events required for an organism to receive a sensory light stimulus, convert it to a molecular signal, and recognize and characterize the signal. This is a neurological process.
Identifier: GO:0050953
Parent terms: is a sensory perception
Child terms with annotated genes: visual perception (37)
